Organism: Homo sapiens
Source: DisGeNET, all sources
Class: Congenital Abnormality

Score 0.3 or more (28):
- NAT2 (N-acetyltransferase 2)
- BHMT (betaine--homocysteine S-methyltransferase)
- CSF2 (colony stimulating factor 2)
- CYP1A2 (cytochrome P450 family 1 subfamily A member 2)
- FOLR1 (folate receptor alpha)
- FOLR2 (folate receptor beta)
- GLI3 (GLI family zinc finger 3)
- IFNG (interferon gamma)
- INS (insulin)
- MTHFD1 (methylenetetrahydrofolate dehydrogenase, cyclohydrolase and formyltetrahydrofolate synthetase 1)
- MTHFR (methylenetetrahydrofolate reductase)
- NPY1R (neuropeptide Y receptor Y1)
- PAX3 (paired box 3)
- PRSS8 (serine protease 8)
- PYY (peptide YY)
- RRM1 (ribonucleotide reductase catalytic subunit M1)
- CCL2 (C-C motif chemokine ligand 2)
- SKI (SKI proto-oncogene)
- TBXT (T-box transcription factor T)
- ZIC2 (Zic family zinc finger 2)
- SPINT2 (serine peptidase inhibitor, Kunitz type 2)
- CECR2 (CECR2 histone acetyl-lysine reader)
- GHRL (ghrelin and obestatin prepropeptide)
- VANGL2 (VANGL planar cell polarity protein 2)
- GRHL3 (grainyhead like transcription factor 3)
- FUZ (fuzzy planar cell polarity protein)
- VANGL1 (VANGL planar cell polarity protein 1)
- ZIC5 (Zic family zinc finger 5)

Score below 0.1, mostly text-mined (1):
KRAS

Disease: Neurenteric Cyst
UMLS: C0027806
